Organism: Homo sapiens
Source: ChEA3 tissue library, breast
Content: genes co-expressed with the factor in samples of this tissue

Co-expressed genes (300):
PSG9, PSG1, PSG5, PTPRR, LARP7P3, UTP20, CCT2, PSG11, MYPN, FAHD2P1, ARL1, SFRP1, PIEZO2, NLRP10, ODAD2, FRS2, MAGEB17, CCDC85A, RNF19BPX, RP11-524L6.4, GRIK3, PSG8, AK8, TTC23L, NPEPPS,
RELN, RBP3, C11orf71, ABCF3, AC104389.31, RP11-684B20.1, GRPR, ALKAL1, CAMK1G, INHCAP, GAPDHP36, LA16C-349E11.1, DGKZP1, RTEL1P1, RP11-1030E3.2, FOXD2, ASS1P4, RP11-561C5.7, PRELID3BP2, PLA2G2E, RP11-271K11.5, CH17-223I5.7, SHANK1, RP11-534P19.1, RP11-498M14.2,
GCM2, RP11-113K21.1, OR1X5P, SIGLEC29P, RP11-331H2.4, CYP2C56P, MTND1P33, IGHV1-17, CH17-223I5.1, RP11-71B7.1, CTD-2503O16.3, NRG2, LYPLA2P1, RP11-529A4.16, DNAJC19P1, SAPCD2P1, RP5-1136G2.1, RPL23P11, RP11-356O22.4, MTCO3P31, GRPEL2P3, RP11-366M4.15, PDHA2, MOS, BECN1P2,
RP11-1236K1.8, RCC2P1, RP11-263K4.1, RP11-588F10.1, MRPL22P1, RP11-2A1.1, ADAMTS7P4, SNX18P24, SLC25A6P4, AP000648.3, RP11-106M3.5, RP1-276J11.3, RP5-860F19.8, TPST2P1, FAM218BP, STPG3, NATP, GAPDHP37, ARAFP2, GOLGA8Q, GOLGA8DP, IGFL1P2, RP13-210D15.4, VN1R37P, RPL29P32,
GOLGA6B, AC226150.3, OR1X1P, RP11-550I15.1, CCDC116, AC016908.1, RP1-253B10.1, LRRC52, KRT127P, RP11-1H8.6, MEFV, GCSHP4, LTK, HMGN2P46, LDHAP1, KRT8P26, LRRN3, LRRC37A12P, CRYBB3, CTD-2324A24.2, UBE2CP1, AC080002.1, RP11-403B2.3, ANG, RP11-807H22.6,
PSMB11, OR5A1, RP5-849L7.1, SNX18P25, PIH1D2, RP11-613M5.1, RP4-801G22.3, RP11-95I19.1, MPO, KRTAP25-1, AP000445.2, TAS1R3, ARPC3P5, RP11-613H2.3, RPSAP37, KRT18P43, CTD-3148I10.9, RP1-37N7.5, VDAC1P3, OTOS, RP11-573C10.1, DEFB108E, PLCXD3, CNOT2, ST13P2,
TEX14, RP11-146D12.6, RP11-327I22.3, C12orf42, CRISP1, STRA8, RP1-106C24.1, AC008984.6, PPP1R1AP2, KRT17P2, PSG10P, IGHV7-81, RP11-589M4.4, CEP83, PRTN3, PIRT, MYO15A, RP11-440D17.6, HECTD2, OCSTAMP, GOLGA8CP, CYP2G2P, RP11-795A2.3, ATP5F1AP1, CCDC92,
KRTAP19-4, KRT126P, CTD-2353N24.1, AC009945.4, TEX15, SGK3, MYF5, SDHDP1, CTDSP2, RP11-167N4.4, FRG2LP, INPP5A, NLRP9P1, MS4A18, OR1G1, ADRA1D, AC012075.1, RP11-298A10.1, AC136616.1, OPTC, AC114812.5, KCNN1, NPHP3-ACAD11, RUFY4, SERPINA6,
H2BW1, SEPHS1P6, RP11-432M8.20, NRADDP, ALG1L10P, RP13-395E19.2, KB-1090H4.2, RP11-794P6.2, ALK, ZFHX4, RP11-252O18.2, ZBTB44, USP44, RPS26P55, TRBV29-1, TTLL8, RP3-401D24.1, RP11-159H10.4, RAB42P1, CHIAP1, MCCD1P1, TRPS1, IGKV2-14, MEF2B, RP11-313E19.1,
LHX9, FRG2MP, NKIRAS2, CTD-2012B7.1, FAM166AP2, GINS4, AC000095.9, UMOD, NLRP14, RP11-232D9.1, PTGER3, PGR, CTB-31N19.2, OR5D17P, SLCO5A1, TRAF7, POM121B, RPL34P17, FZD9, NIPA2P2, PRLR, OS9, ASB10, CTXND1, OR51L1,
ABHD17AP5, TRIM55, RP11-5N19.3, RP11-748H22.1, MED13L, OR11J5P, CTRB2, SLC17A3, SLC2A8, RP5-1193P9.2, LIN7B, RP11-333A23.2, FAM120A, SPSB4, PDE9A, VENTXP5, DLEC1P1, TMEM25, HNRNPA1P31, SEMA3A, SGO1P1, LRRIQ4, MPP7, RP11-351I21.6, C6orf89,
SPMAP2, POLR2MP1, SKIDA1, RP11-466G12.3, CACNA1E, RP11-215G15.4, CAMK2A, AC130360.8, ARHGEF12, BCL9P1, CLEC7A, STK24P1, OR6C69P, ACTR3P2, RP11-14J16.1, USP13, SLC2A13, OR52E4, CTD-2036J7.1, PRAMEF31P, RP1-232L22__A.1, ZFAND4, RP13-313G19.2, CELF1, TMEM216

Transcription factor: MKX (mohawk homeobox)
